ionotropic glutamate receptor complex
Homo sapiens, Harmonizome dataset GO Cellular Component Annotations 2025

A multimeric assembly of four or five subunits which form a structure with an extracellular N-terminus and a large loop that together form the ligand binding domain. The C-terminus is intracellular. The ionotropic glutamate receptor complex itself acts as a ligand-gated ion channel; on binding glutamate, charged ions pass through a channel in the center of the receptor complex. (Gene Ontology, GO_0008328)

Link: http://amigo.geneontology.org/amigo/term/GO:0008328
Set type: cellular component
Association: gene-cellular component associations from curated gene annotations
Measurement: association by literature curation

Genes (35):
- GRIA4 (glutamate ionotropic receptor AMPA type subunit 4)
- GRIK4 (glutamate ionotropic receptor kainate type subunit 4)
- SHISA7 (shisa family member 7)
- GRIN3B (glutamate ionotropic receptor NMDA type subunit 3B)
- GRIN2D (glutamate ionotropic receptor NMDA type subunit 2D)
- GRIN3A (glutamate ionotropic receptor NMDA type subunit 3A)
- SHISA9 (shisa family member 9)
- GRID2 (glutamate ionotropic receptor delta type subunit 2)
- CACNG5 (calcium voltage-gated channel auxiliary subunit gamma 5)
- CACNG2 (calcium voltage-gated channel auxiliary subunit gamma 2)
- CNIH3 (cornichon family AMPA receptor auxiliary protein 3)
- VWC2 (von Willebrand factor C domain containing 2)
- GRIK3 (glutamate ionotropic receptor kainate type subunit 3)
- GRIA2 (glutamate ionotropic receptor AMPA type subunit 2)
- GRID1 (glutamate ionotropic receptor delta type subunit 1)
- VWC2L (von Willebrand factor C domain containing 2 like)
- CACNG3 (calcium voltage-gated channel auxiliary subunit gamma 3)
- SHISA8 (shisa family member 8)
- ABHD6 (abhydrolase domain containing 6, acylglycerol lipase)
- GRIK1 (glutamate ionotropic receptor kainate type subunit 1)
- GRIA3 (glutamate ionotropic receptor AMPA type subunit 3)
- LLGL1 (LLGL scribble cell polarity complex component 1)
- GPRIN1 (G protein regulated inducer of neurite outgrowth 1)
- GRIN2A (glutamate ionotropic receptor NMDA type subunit 2A)
- CNIH2 (cornichon family AMPA receptor auxiliary protein 2)
- GRIA1 (glutamate ionotropic receptor AMPA type subunit 1)
- GRIN2B (glutamate ionotropic receptor NMDA type subunit 2B)
- CACNG8 (calcium voltage-gated channel auxiliary subunit gamma 8)
- GRIK5 (glutamate ionotropic receptor kainate type subunit 5)
- GRIN2C (glutamate ionotropic receptor NMDA type subunit 2C)
- PTK2B (protein tyrosine kinase 2 beta)
- SHISA6 (shisa family member 6)
- CACNG7 (calcium voltage-gated channel auxiliary subunit gamma 7)
- CACNG4 (calcium voltage-gated channel auxiliary subunit gamma 4)
- OLFM2 (olfactomedin 2)
